Organism: Homo sapiens
Source: Enrichr library TargetScan microRNA 2017
Set type: predicted targets of a microRNA
Resource: http://www.targetscan.org/

Genes (383):
ABCB8, ADARB2, ADO, AGPAT5, AGT, AJAP1, AKAP13, AMMECR1L, ANK1, ANKFY1, AP1G1, AP3S2, APOL6, APOLD1, AQP10, AQP4, ARHGAP12, ARHGAP32, ARHGEF12, ARID5A, ARIH2OS, ARL16, ARNT, ARPC4-TTLL3, ARPIN-AP3S2,
ARRDC5, ATG7, ATXN1L, BAG1, BBS7, BCAP29, BCAR1, BCAS1, BEST1, BNC2, BRIP1, C10orf95, C11orf86, C17orf75, C3orf18, C8orf58, CA5B, CAAP1, CABP4, CALN1, CARD14, CATSPERZ, CCDC140, CCDC6, CCDC69,
CCSER1, CD177, CD33, CD59, CDC14B, CDC42SE1, CDH22, CDIN1, CDIP1, CDS2, CEBPG, CENPO, CEP170B, CERS1, CFAP410, CHMP7, CIAO1, CLCN5, CLCN7, CLMN, CMBL, CNKSR2, CNNM3, CNTD1, COG2,
COL9A2, COX19, CPT1A, CRAMP1, CRTAP, CTIF, CXCR5, CYB5R5, CYP20A1, CYP46A1, CYTH1, CYTH2, DCUN1D2, DEFB104A, DEFB104B, DELE1, DIRAS1, DNAJB12, DNAJC18, DNASE1L2, DPH5, DZIP1L, E2F7, EFNB2, EIF4EBP2,
EMC10, ENAH, ENDOV, EPG5, EPHA8, EPN3, EPS15, ESRRB, FAM131B, FAM43A, FAN1, FBN1, FRMD4A, FUT6, FXN, FZR1, GABRP, GADD45B, GALNT10, GAPVD1, GATD1, GBP4, GFI1B, GLDC, GLDN,
GLI3, GLRA2, GNAL, GNL3L, GPAT4, GPC2, GPHB5, GPR107, GPR158, GPRC5C, GRIA4, GRIK3, GRK3, GSE1, GTF2H5, GTF3C3, GUF1, H2AJ, H2AX, HAUS2, HAUS5, HDX, HEATR3, HEPACAM2, HEY2,
HIPK2, HLA-DOA, HSBP1, ICA1L, IFITM10, IGFBP5, ILRUN, IPMK, IPO9, IQSEC3, IRS1, ITGA6, KCNJ5-AS1, KCNN3, KCTD11, KIF3B, KLHL14, KLRD1, KRR1, LDB2, LGI4, LINC02902, LIX1, LPP, LRP11,
LRP1B, LRP3, LRP6, LRRC8B, LSAMP, LSM14B, MAGOHB, MAML3, MAP1B, MAP2K7, MARK3, MAX, MBD3, MEF2D, MKLN1, MLLT6, MPRIP, MSL3, MXD4, MYH10, MYOZ3, NACC2, NBPF3, NDUFA10, NEDD4L,
NGB, NID1, NKX2-2, NRXN2, NSD2, NTSR1, NUTM2G, NYAP1, OAS3, ORAI2, ORMDL3, OTP, PAK5, PAK6-AS1, PANK1, PARD3, PARVG, PAX2, PCARE, PCGF2, PDCD4, PDE11A, PGM2L1, PHACTR4, PHAX,
PIP4K2B, PITX1, PLAG1, PLCXD2, PLEKHG4B, PLEKHG5, PLIN4, PLXNA4, PMEPA1, POLR2E, POU4F1, POU4F2, PPP1R12B, PPP6C, PRAMEF1, PRAMEF11, PRAMEF13, PRAMEF14, PRAMEF4, PRDM13, PRDM16, PRDM7, PRKD1, PROSER2, PRR14L,
PRRG3, PSCA, PSEN1, PTGER3, PTP4A2, PTPA, RAB20, RAB39B, RAB3D, RAB42, RAD51, RAPGEF1, RBFOX2, RERE, RET, RFWD3, RGP1, RGS3, RIPPLY3, RNF111, RNF213, RNMT, RPRML, RPS6KA3, RRP7A,
RS1, RSL1D1, RSPO4, SBNO1, SCAMP4, SEMA5A, SEPTIN10, SF3B3, SFXN5, SGO2, SGTA, SH3PXD2A, SH3RF3, SH3YL1, SHC3, SHISA9, SIX3, SLC12A4, SLC14A1, SLC1A4, SLC25A29, SLC29A1, SLC38A7, SLC39A11, SLC4A11,
SLC7A14, SLC9A8, SMCR8, SMOC2, SNTB1, SNX29, SOAT2, SOX21, SPRY4, SPSB1, SPTB, SPTBN1, SPTLC2, SRL, SRP19, SRRM4, SS18L1, SSR3, STAM, STK16, SULT4A1, SYN1, SYNGR1, SYNJ2, SYP,
SYT4, TAF5L, TAFA5, TBL2, TCF4, TECPR2, TET3, THUMPD3, TIGAR, TIMP3, TIPE3, TKFC, TMEM174, TOP1, TOR4A, TPD52, TRAF6, TRAM2, TRAPPC10, TRARG1, TRIM54, TRIM60, TRPM2, TSPAN14, TSPAN5,
TTLL3, TTYH2, TUBGCP3, UBQLN4, UPF3B, VENTX, VEZF1, VSIR, WIPF2, WSCD1, XPNPEP3, YPEL5, YTHDC1, ZBTB40, ZBTB43, ZFP91, ZFYVE1, ZIC4, ZMIZ1, ZNF197, ZNF212, ZNF219, ZNF22, ZNF22-AS1, ZNF346,
ZNF398, ZNF532, ZNF546, ZNF611, ZNF783, ZNF837, ZRANB1, ZXDC

Gene list: hsa-miR-4431
